# GOBP_RIBONUCLEOSIDE_BIOSYNTHETIC_PROCESS

Organism: Homo sapiens
Source: MSigDB 2026.2.Hs, GO biological process

ribonucleoside biosynthetic process

Members (8):
ADA, ADA2, ADK, CDA, HPRT1, MAPDA, PGM2, PRTFDC1

Exact source: GO:0042455
